Relations of Homo sapiens NUDT11 in curated interaction databases, through Pathway Commons

NUDT11 interacts with ANKLE2 (BioGRID) [PMID 33961781]; DDIT4L (IntAct) [PMID 32296183]; DDX39A (BioGRID) [PMID 32393512]; HNF4A (BIND) [PMID 14988562]; MAD2L2 (IntAct) [PMID 29656893]; PCBP1 (BioGRID) [PMID 27684187]; PLEKHA4 (BioGRID) [PMID 31091453]; TRAF6 (IntAct) [PMID 17353931]; TRIM67 (BioGRID) [PMID 36215168].